RHIZOMELIC DYSPLASIA, AIN-NAZ TYPE
Rattus norvegicus, Rat Genome Database disease ontology annotations

This disease is characterized by severe short stature with marked rhizomelic shortening of the limbs, platyspondyly, and large hands and feet relative to height.

Identifier: DOID:9001924
Synonyms: Ain-Naz type of rhizomelic dysplasia; RHZDAN
Parent terms: is a bone development disease
Evidence codes: ISO sequence orthology

Genes annotated directly (1):
- Gnpnat1 (glucosamine-phosphate N-acetyltransferase 1): ISO from OMIM; ISO from ClinVar PMID:25741868
